# nucleolus

Organism: Mus musculus
Source: miEAA, miRPathDB GO Cellular component mature

microRNAs (5):
mmu-miR-369-5p, mmu-miR-713, mmu-miR-135b-5p, mmu-miR-135a-5p, mmu-miR-151-5p
